Relations of Homo sapiens ARHGEF34P in curated interaction databases, through Pathway Commons

ARHGEF34P interacts with TRIM25 (BioGRID) [PMID 29117863].